GO term: positive regulation of T-helper 2 cell cytokine production
Species: Rattus norvegicus
Database: Gene Ontology annotations
Description: Any process that activates or increases the frequency, rate or extent of T-helper 2 cell cytokine production.
Identifier: GO:2000553
Synonyms: positive regulation of Th2 cell cytokine production
Parent terms: is a positive regulation of T cell cytokine production; is a positive regulation of type 2 immune response; is a regulation of T-helper 2 cell cytokine production
Regulates: positively regulates T-helper 2 cell cytokine production
Aspect: biological process
Evidence codes: IEA electronic annotation; ISO sequence orthology; ISS sequence or structural similarity

Genes annotated directly (9):
- Cd81 (Cd81 molecule): involved in, ISS; ISO
- Prkcz (protein kinase C, zeta): involved in, ISS; ISO
- Il6 (interleukin 6): involved in, ISO
- Gata3 (GATA binding protein 3): acts upstream of or within, ISO
- Dennd1b (DENN domain containing 1B): involved in, IEA; ISO
- Rsad2 (radical S-adenosyl methionine domain containing 2): involved in, ISS; ISO
- Nlrp3 (NLR family, pyrin domain containing 3): involved in, IEA; ISO
- Il4 (interleukin 4): involved in, ISO
- Xcl1 (X-C motif chemokine ligand 1): involved in, ISO
